Organism: Homo sapiens
Source: Enrichr library UK Biobank GWAS v1
Set type: genes mapped to variants associated with a trait
Resource: https://www.ukbiobank.ac.uk/tag/gwas/

Genes (789):
ABCA13, ABCC5, ABCG2, ABR, ABRA, ACOT9, ACP3, ACTN1, ADAMTS15, ADAMTS20, ADAMTS5, ADAMTSL1, ADARB2, ADGRA1, ADGRA3, ADGRE3, ADGRG4, ADGRL2, ADGRL3, ADGRV1, ADIG, AFF2, AGFG2, AGR3, AJAP1,
AK5, AK9, AKAP10, ALDH1B1, ALG10, AMOT, AMPH, ANK3, ANKRD30A, ANKRD36C, ANO3, AP1S2, AP2B1, APP, AR, ARHGAP15, ARHGAP20, ARID5A, ARIH1, ARMC3, ARRDC3, ASAP1, ASTN2, ATG10, ATG5,
ATP10A, ATP11B, ATP23, ATP2B2, ATP6AP1L, ATP6V1C1, AUTS2, AXIN1, AXIN2, B3GALT1, B3GLCT, BANK1, BARD1, BBS9, BCHE, BCL11A, BFSP1, BLID, BLOC1S2, BMPER, BOD1, BPNT2, BRD4, BRINP3, C10orf90,
C15orf32, C1orf141, C1orf87, C1orf94, C5orf15, CACNA1B, CACNA1D, CACNA2D3, CADM1, CAMK1D, CAMTA1, CARHSP1, CASD1, CCDC112, CCDC126, CCDC178, CCDC71L, CCER1, CCR3, CD109, CD177, CD2AP, CD300LD, CD36, CDC14A,
CDC42BPA, CDC73, CDH13, CDH18, CDH6, CDH8, CDH9, CDIN1, CDK12, CDK14, CDKAL1, CELF4, CEMIP, CFAP144P1, CHL1, CHM, CHST9, CIPC, CLASP1, CLCA2, CLEC14A, CLEC3B, CLVS1, CMIP, CNKSR2,
CNOT6L, CNTNAP2, COL22A1, COL3A1, COL6A6, COL8A1, COLEC11, COX10, COXFA4, CPA6, CREB1, CREB5, CRH, CRIM1, CRISPLD1, CRPPA, CSMD1, CT83, CTPS2, CYYR1, DACH2, DAP, DAPK1, DCAF12L2, DCBLD2,
DCC, DCDC1, DCLK1, DDAH1, DEFB131A, DENND1B, DENND6B, DGCR2, DHFR, DHX15, DHX57, DIAPH2, DIAPH3, DIO2, DIP2A, DIRC3, DLGAP2, DMAP1, DMD, DMTF1, DNAH14, DNAJC15, DNER, DNM1L, DNMBP,
DOCK3, DOK5, DOK6, DPPA2, DPPA5, DPYD, DSCAM, DSE, DTWD2, DYNC1LI1, DYNLRB2, DYSF, E2F7, EBF4, EDA, EFNA5, EIF2AK3, ELAVL2, EMX2, EPHA3, EPHA5, EPHA7, EPHB1, ERC1, ERCC4,
EREG, ERICH1, ERVV-1, ESR1, ESYT1, EVPL, EYS, FAH, FAM114A2, FAM135A, FAM135B, FAM171A1, FAM181B, FAM204A, FAM215A, FAM241A, FAM76B, FAM78B, FBN2, FBXL17, FBXO33, FCER1A, FCGR1BP, FCRL2, FDX1,
FERRY3, FGF1, FGF9, FGGY, FHIP1A, FHIT, FIGN, FILIP1, FKBP1C, FMN1, FMR1, FOXD3, FOXN3, FOXO3, FOXP1, FREM3, FRMD4A, FRMPD4, FRYL, FSCB, FSHR, FSTL5, FUS, GAB1, GAL3ST1,
GALK2, GALNT1, GALNT13, GALNT14, GALNT17, GALNT2, GAP43, GARIN4, GASK1B, GBE1, GEMIN8, GET4, GLB1L3, GLRX5, GLUD2, GLYATL3, GLYR1, GMNN, GOLIM4, GPC3, GPC4, GPC5, GPC6, GPM6A, GPR22,
GRIA4, GRK4, GRM3, GRTP1, GTF2H1, HAAO, HACE1, HAS2, HDAC9, HDGFL1, HECA, HEY2, HFM1, HLX, HMGA2, HPSE2, HTR1E, HTR2A, HTR2C, ID4, IDE, IL12B, IL1RAPL1, IL20RA, IMMP2L,
IMPG1, INHBB, INPP4A, INPP4B, INTS6L, IQSEC1, IRF2, IRX1, ISX, ITGA8, IVL, IZUMO3, JAG1, JAKMIP2, JAZF1, JRKL, KAT7, KATNAL1, KCNA4, KCNH7, KCNIP3, KCNIP4, KCNJ10, KCNK1, KCNQ3,
KCNQ5, KCTD1, KCTD20, KHDRBS3, KICS2, KIF18A, KIF2B, KIF6, KLF13, KLF5, KLHL1, KLHL13, KLHL29, KLRD1, KRABD4, KRT12, KSR1, LAMA2, LAMB3, LAMC3, LAMP2, LARGE1, LCORL, LDB2, LDLRAD4,
LEPR, LGALS13, LIMCH1, LIMD1, LINC00692, LINC01387, LINGO2, LIPG, LMO7DN, LONRF1, LOXHD1, LOXL4, LPAR4, LRATD1, LRBA, LRFN5, LRIG1, LRP1B, LRRC3B, LRRC4C, LRRC7, LRRC72, LSAMP, LTBP1, LUZP2,
LYN, LYST, MACF1, MADCAM1, MAGEA8, MAGEB18, MAGI1, MAGI2, MAP2K2, MAP3K10, MAP3K7, MAP9, MAPT, MARCHF1, MAST4, MATN1, MAX, MBNL2, MC3R, MCTP2, MECOM, MED13L, MED27, MED9, MEIS1,
MEMO1, METTL15, METTL25, MGAT4C, MGAT5, MINPP1, MKNK1, MLPH, MMUT, MORF4L1, MORN1, MOSPD2, MPP7, MSC, MSR1, MTDH, MTMR3, MTPN, MTRNR2L13, MTUS1, MTUS2, MXD3, MYCT1, MYH10, MYH15,
MYLK3, MYO3A, MYO3B, MZT1, NAA11, NAALADL2, NAB2, NABP1, NALCN, NALF1, NCAM1, NCAM2, NDFIP2, NDUFAF7, NDUFV3, NECTIN3, NEGR1, NELL2, NETO1, NFE2L2, NFIA, NFIB, NGF, NINJ2, NLGN4X,
NLRP12, NMI, NOCT, NOL4, NOX4, NPFFR2, NPSR1, NR4A1, NREP, NRG1, NRG3, NRXN1, NRXN3, NSD2, NSMCE2, NSUN3, NT5E, NTMT1, NTMT2, NTN1, NUF2, NUP35, NWD2, NXPH1, OGFRL1,
OLA1, OLFM1, OLFM4, ONECUT1, ONECUT2, OPALIN, OPCML, OPRM1, OR13A1, OR5H1, OR9A2, OSBPL5, OSR1, OTOL1, OTOP1, PADI2, PAFAH1B1, PARD3, PARD3B, PARM1, PARP1, PARP6, PATZ1, PAX1, PAX5,
PAXIP1-AS2, PCCA, PCDH15, PCDH19, PCDH8, PCDH9, PCGF3, PDE1A, PDE4D, PDHX, PDXK, PDZRN4, PEPD, PFAS, PGAP4, PGM3, PHACTR1, PHKB, PIEZO2, PIK3C3, PITX1-AS1, PKHD1L1, PLA2G4A, PLAAT1, PLAGL2,
PLGRKT, PLPP3, PLSCR1, PMEPA1, PODN, POLD1, POU3F2, POU3F3, POU3F4, PPP1R42, PPP1R9A, PPP2R2B, PPP2R3A, PPP4R4, PRAP1, PRDM1, PRDM9, PRG4, PRKD2, PRKN, PRLHR, PRORP, PRR23E, PRTG, PRUNE2,
PSD3, PSMG1, PTEN, PTH2R, PTPRC, PTPRF, PTPRM, PTPRS, PTPRZ1, PXDN, PXDNL, PYDC2, QKI, QRFPR, QSOX1, RAB28, RAB6C, RAB9B, RAP1GAP2, RAPGEF2, RAPGEFL1, RASD2, RBBP6, RBFOX1, RBM46,
RCHY1, RELA, RELN, REPS2, RFPL2, RFTN1, RHBDD3, RHOBTB1, RIC3, RIPPLY2, RIT2, RNASE11, RNASE2, RND3, RNF13, RNF166, RNF182, RNF4, RNGTT, ROBO1, ROBO2, ROS1, RPS20, RRP15, RRP1B,
RTN4RL1, RTP4, RUNX2, SACS, SARAF, SATB1, SCARB1, SCARB2, SCG2, SCLT1, SDC3, SEL1L, SEMA4D, SEMA6A, SESTD1, SGCD, SHISA7, SI, SKOR2, SLC10A5, SLC16A7, SLC25A21-AS1, SLC2A13, SLC2A14, SLC38A1,
SLC44A1, SLC6A12, SLC9A7, SLC9A9, SLIT1, SLIT2, SLIT3, SLITRK2, SLITRK6, SMAP1, SMG6, SMIM2, SORCS3, SOX11, SOX21, SOX9, SP4, SPAG16, SPANXB1, SPANXN1, SPATA17, SPATA8, SPINDOC, SPP2, SPRED1,
SPRY2, SPTA1, SPTLC1, SREK1, SRRM4, ST18, ST6GALNAC3, ST7, ST8SIA4, STARD8, STEAP4, STIM2, STK10, STK32C, STOM, STXBP4, STYK1, SUGCT, SULF2, SUPT3H, SV2C, SVIL, SVOPL, SYBU, SYCP2,
SYNCRIP, SYNPR, TAB1, TADA2A, TAF4B, TALDO1, TARBP1, TASL, TBC1D16, TBC1D5, TBCA, TBL1X, TBXAS1, TCEAL7, TCERG1L, TCF7L1, TDRD3, TECRL, TENM3, TENM4, TENT4A, TERF2IP, TGFBR2, THOC2, TIMM17A,
TLE1, TLE4, TLN2, TLR4, TMC7, TMCC3, TMEM131, TMEM132B, TMEM132C, TMEM132E, TMEM217, TMEM59, TMEM63A, TMX1, TMX3, TNS3, TOM1L1, TOP6BL, TOX, TOX3, TPBG, TRABD2B, TRHDE, TRIM33, TRIM43,
TRIT1, TRPM3, TRPS1, TSG101, TSHZ3, TSLIG3A, TSN, TSPAN11, TTC27, TTC39C, TUT7, TXNDC9, TYRP1, UBE2E3, UBE2L6, UBE2NL, UBE3C, UBL3, UBN2, UGT1A9, UGT2B15, UNC79, UQCRFS1, USP10, USP21,
USP7, VEGFC, VLDLR, VMA21, VPS13B, VPS13C, VPS33B, VPS8, VSTM2A, VWA5B1, WDFY1, WDR45, WWC2, WWOX, XIAP, XPNPEP3, XPO4, XRCC4, XRN1, XXYLT1, ZBTB20, ZCWPW2, ZDHHC19, ZEB2, ZFAND3,
ZFHX4, ZNF121, ZNF169, ZNF208, ZNF326, ZNF385D, ZNF423, ZNF436, ZNF618, ZNF777, ZNF98, ZNG1B, ZP4, ZPBP

Set: Longest period of depression 4609 raw
